12q24.31 microdeletion syndrome
Homo sapiens, Orphanet rare diseases and associated genes

Identifier: ORPHA:717812
Parent terms: is a Partial deletion of the long arm of chromosome 12 syndrome; is a Multiple congenital anomalies/dysmorphic syndrome-intellectual disability; is a Genetic multiple congenital anomalies/dysmorphic syndrome-intellectual disability

Associated genes (2):
- KDM2B (lysine demethylase 2B): role in the phenotype, PMID:27106595
- SETD1B (SET domain containing 1B, histone lysine methyltransferase): role in the phenotype, PMID:27106595
